Phycomyces blakesleeanus: curated Gene Ontology annotations
Source: UniProt-GOA
Evidence codes: IPI physical interaction

protein binding (molecular function, GO:0005515)
- MadB (GATA-type zinc finger transcription factor): enables, IPI with UniProtKB:Q2F7Q5 PMID:19380729
- madA (MADA): enables, IPI with UniProtKB:B5M9P7 PMID:19380729
